Organism: Mus musculus
Source: Mouse Genome Informatics, Mammalian Phenotype annotations of single-gene genotypes

Genes whose perturbation gives this phenotype (4):
- Suz12 (SUZ12 polycomb repressive complex 2 subunit): Suz12<tm1Xmir>/Suz12<+> PMID:19535498
- Unc5c (unc-5 netrin receptor C): Unc5c<rcm>/Unc5c<rcm> PMID:9550145
- En1 (engrailed 1): En1<tm1(Otx2)Wrst>/En1<+> PMID:10490025; En1<tm1(Wnt1)Wrst>/En1<tm1(Wnt1)Wrst> PMID:15121182; En1<tm1(Wnt1)Wrst>/En1<+> PMID:15121182; 1 more
- Otx1 (orthodenticle homeobox 1): Otx1<tm1Asim>/Otx1<tm1Asim> PMID:8841200

Phenotype: increased inferior colliculus size
enlargement of the paired inferior eminence of the mesencephalic tectum
Identifier: MP:0000777
Synonyms: increased corpora quadrigeminum posterius size; increased inferior nasal colliculus size; increased posterior quadrigeminal body size; increased size of inferior colliculus
Parent terms: is a abnormal inferior colliculus morphology
